Organism: Homo sapiens
Source: miEAA, miRTarBase mature

microRNAs (12):
hsa-miR-4314 hsa-miR-3192-5p hsa-miR-4646-5p hsa-miR-619-5p hsa-miR-204-3p hsa-miR-3922-5p hsa-miR-638 hsa-miR-450b-3p hsa-miR-4713-3p hsa-miR-4753-5p hsa-miR-6506-5p hsa-miR-769-3p

microRNA set: CNGA2
